Dlk1
Mus musculus, miEAA, miRTarBase mature

microRNAs (3):
mmu-miR-124-3p mmu-miR-124-5p mmu-miR-329-3p
